Disease: allergic rhinitis
Species: Homo sapiens
Database: Rat Genome Database disease ontology annotations
Description: A rhinitis that is an allergic inflammation and irritation of the nasal airways involving sneezing, runny nose, nasal congestion, itching and tearing of the eyes caused by exposure to an allergen such as pollen, dust, mold, animal dander and droppings of cockroaches or house dust mites.
Identifier: DOID:4481
Synonyms: allergic rhinitides; ALRH; atopic rhinitis; non-seasonal allergic rhinitis; perenial allergic rhinitis; pollenosis
Parent terms: is a respiratory allergy; is a rhinitis
Child terms with annotated genes: Allergic Rhinoconjunctivitis (4); Perennial Allergic Rhinitis (31); Seasonal Allergic Rhinitis (25)
Evidence codes: EXP inferred from experiment; IAGP association of genotype and phenotype; IDA direct assay; IEP expression pattern; ISO sequence orthology

Genes annotated directly (88):
- ABCA4 (ATP binding cassette subfamily A member 4): IAGP from ClinVar PMID:11017087
- ABCB1 (ATP binding cassette subfamily B member 1): severity, IAGP PMID:24040855
- ADAMTS18 (ADAM metallopeptidase with thrombospondin type 1 motif 18): IAGP from ClinVar PMID:25741868
- ADNP (activity dependent neuroprotector homeobox): IAGP from ClinVar PMID:28492532
- ASXL2 (ASXL transcriptional regulator 2): IAGP from ClinVar PMID:27693232
- BCL2 (BCL2 apoptosis regulator): ISO PMID:15362690
- CAT (catalase): EXP from CTD PMID:29028686
- CCL11 (C-C motif chemokine ligand 11): treatment, ISO PMID:23089405
- CCL26 (C-C motif chemokine ligand 26): IEP PMID:23883806
- CD40 (CD40 molecule): IEP PMID:19086656
- CD40LG (CD40 ligand): IEP PMID:19086656
- CHIT1 (chitinase 1): IEP PMID:20422678
- CLDN3 (claudin 3): EXP from CTD PMID:33441633
- CLDN7 (claudin 7): EXP from CTD PMID:33441633
- CLEC16A (C-type lectin domain containing 16A): IAGP PMID:32082391
- COL2A1 (collagen type II alpha 1 chain): IAGP from ClinVar PMID:25741868
- CRLF2 (cytokine receptor like factor 2): severity, IDA PMID:29413340
- CTLA4 (cytotoxic T-lymphocyte associated protein 4): IAGP PMID:23663310 | treatment, ISO PMID:10436391
- CXCR1 (C-X-C motif chemokine receptor 1): IEP PMID:12532104 | treatment, IEP PMID:14688334
- CXCR2 (C-X-C motif chemokine receptor 2): IEP PMID:12532104
- DNAH11 (dynein axonemal heavy chain 11): IAGP from ClinVar PMID:25741868
- DNAH5 (dynein axonemal heavy chain 5): IAGP PMID:32082391
- DYRK1A (dual specificity tyrosine phosphorylation regulated kinase 1A): IAGP from ClinVar PMID:25533962
- EMSY (EMSY transcriptional repressor, BRCA2 interacting): severity, IAGP PMID:30170133 | susceptibility, IAGP PMID:30170133
- ERCC1 (ERCC excision repair 1, endonuclease non-catalytic subunit): susceptibility, IAGP PMID:35693108
- F2 (coagulation factor II, thrombin): IEP PMID:21711961
- FCGR3A (Fc gamma receptor IIIa): susceptibility, IAGP PMID:18199088
- FLG (filaggrin): susceptibility, IAGP PMID:21219289
- GATA2 (GATA binding protein 2): IAGP from ClinVar PMID:25741868
- GJB2 (gap junction protein beta 2): IAGP from ClinVar PMID:10204859; IAGP from ClinVar PMID:10377081
- GRIA1 (glutamate ionotropic receptor AMPA type subunit 1): EXP from CTD PMID:34624383
- GRIA2 (glutamate ionotropic receptor AMPA type subunit 2): EXP from CTD PMID:34624383
- HLA-G (major histocompatibility complex, class I, G): IEP PMID:20487636
- HMOX1 (heme oxygenase 1): EXP from CTD PMID:36127783
- HRH1 (histamine receptor H1): EXP from CTD PMID:23333628
- IFNG (interferon gamma): EXP from CTD PMID:29871060 | treatment, IEP PMID:12787306; ISO PMID:18510219
- IGHE (immunoglobulin heavy constant epsilon): IAGP PMID:25171866
- IL10 (interleukin 10): EXP from CTD PMID:36127783; IEP PMID:23883806 | treatment, ISO PMID:23253209
- IL12RB1 (interleukin 12 receptor subunit beta 1): IAGP PMID:24997981
- IL13 (interleukin 13): EXP from CTD | susceptibility, IAGP from OMIM; IAGP PMID:17091279; IAGP PMID:22852128; 1 more
- IL13RA2 (interleukin 13 receptor subunit alpha 2): IEP PMID:21462799
- IL17A (interleukin 17A): IEP PMID:19968632; IEP PMID:21535180 | susceptibility, IAGP PMID:22507625
- IL17F (interleukin 17F): IEP PMID:19968632
- IL18 (interleukin 18): severity, IAGP PMID:22840759
- IL1B (interleukin 1 beta): IEP PMID:7750009
- IL2 (interleukin 2): ISO PMID:12592663
- IL25 (interleukin 25): IEP PMID:19968632
- IL4 (interleukin 4): EXP from CTD PMID:36127783 | severity, IAGP PMID:30170133 | susceptibility, IAGP PMID:30170133 | treatment, IEP PMID:14653048; IEP PMID:8908280; IEP PMID:9893928; 1 more
- IL5 (interleukin 5): treatment, ISO PMID:23934070; ISO PMID:24620662
- IRAK4 (interleukin 1 receptor associated kinase 4): sexual dimorphism, IAGP PMID:21738793 | susceptibility, IAGP PMID:21738793
- ITGB2 (integrin subunit beta 2): treatment, ISO PMID:12046991
- LDLR (low density lipoprotein receptor): IAGP from ClinVar PMID:20145306
- LPP (LIM domain containing preferred translocation partner in lipoma): IAGP PMID:32082391
- LTC4S (leukotriene C4 synthase): IAGP PMID:16730545
- MRC1 (mannose receptor C-type 1): EXP from CTD PMID:36127783
- MUC1 (mucin 1, cell surface associated): IEP PMID:31425778; ISO PMID:31425778 | severity, ISO PMID:31425778
- MUC5AC (mucin 5AC, oligomeric mucus/gel-forming): ISO PMID:22972875
- NLRC4 (NLR family CARD domain containing 4): IAGP from ClinVar PMID:28492532
- NOD1 (nucleotide binding oligomerization domain containing 1): IEP PMID:23858718
- NOD2 (nucleotide binding oligomerization domain containing 2): IEP PMID:23858718
- NOS2 (nitric oxide synthase 2): IEP PMID:12778764; ISO PMID:14587983 | treatment, ISO PMID:26489077
- NPSR1 (neuropeptide S receptor 1): IAGP PMID:23663310
- OCLN (occludin): EXP from CTD PMID:33441633
- PON1 (paraoxonase 1): severity, IEP PMID:23406590
- PPP2R5D (protein phosphatase 2 regulatory subunit B'delta): IAGP from ClinVar PMID:25741868
- PRKG1 (protein kinase cGMP-dependent 1): ISO PMID:24012634
- PSTPIP1 (proline-serine-threonine phosphatase interacting protein 1): IAGP from ClinVar PMID:25741868
- PTGS2 (prostaglandin-endoperoxide synthase 2): EXP from CTD PMID:16979129
- RNASE3 (ribonuclease A family member 3): treatment, ISO PMID:34799307
- RORA (RAR related orphan receptor A): ameliorates, IAGP PMID:35636076
- SCGB1A1 (secretoglobin family 1A member 1): ISO PMID:17882576
- SCGB3A2 (secretoglobin family 3A member 2): susceptibility, IAGP PMID:21410962
- SCN2A (sodium voltage-gated channel alpha subunit 2): IAGP from ClinVar; IAGP from ClinVar PMID:22495306; IAGP from ClinVar PMID:23935176; 2 more
- SERPINE1 (serpin family E member 1): ISO PMID:21339035
- SETBP1 (SET binding protein 1): IAGP from ClinVar; IAGP from ClinVar PMID:21037274
- STXBP1 (syntaxin binding protein 1): IAGP from ClinVar; IAGP from ClinVar PMID:25473036
- TACR1 (tachykinin receptor 1): ISO PMID:12768696
- TGFB1 (transforming growth factor beta 1): treatment, ISO PMID:31368266
- TLR2 (toll like receptor 2): IEP PMID:18219831; IEP PMID:22555057; ISO PMID:18381801 | severity, IAGP PMID:22402138
- TLR4 (toll like receptor 4): IEP PMID:22555057; IEP PMID:22577387 | severity, IAGP PMID:22402138 | susceptibility, IAGP PMID:23639307 | treatment, IDA PMID:17069098
- TLR7 (toll like receptor 7): sexual dimorphism, IAGP PMID:22857391
- TLR8 (toll like receptor 8): sexual dimorphism, IAGP PMID:22857391
- TLR9 (toll like receptor 9): IEP PMID:22577387
- TNFRSF13B (TNF receptor superfamily member 13B): IAGP from ClinVar PMID:16007086
- TRPA1 (transient receptor potential cation channel subfamily A member 1): treatment, ISO PMID:33774861
- TSLP (thymic stromal lymphopoietin): IEP PMID:19968632 | treatment, IDA PMID:27012942
- WDR36 (WD repeat domain 36): susceptibility, IAGP PMID:32082391
- XPC (XPC complex subunit, DNA damage recognition and repair factor): severity, IAGP PMID:35693108

Genes annotated directly: IAGP from ClinVar (4):
- ASXL3 (ASXL transcriptional regulator 3)
- CTCF (CCCTC-binding factor)
- GRIN2B (glutamate ionotropic receptor NMDA type subunit 2B)
- PAPSS1 (3'-phosphoadenosine 5'-phosphosulfate synthase 1)

Shown not to apply (4):
- ACE (angiotensin I converting enzyme): no association, IAGP PMID:15112973
- IL13 : no association, IAGP PMID:12928861
- IL18 : no association, IAGP PMID:22840759
- TLR4 : no association, IAGP PMID:19763595

Further genes annotated to more specific terms (39):
- ADIPOQ (adiponectin, C1Q and collagen domain containing)
- ALB (albumin)
- ALOX5 (arachidonate 5-lipoxygenase)
- ALOX5AP (arachidonate 5-lipoxygenase activating protein)
- APOA4 (apolipoprotein A4)
- BDNF (brain derived neurotrophic factor)
- CCL2 (C-C motif chemokine ligand 2)
- CCL5 (C-C motif chemokine ligand 5)
- CCR2 (C-C motif chemokine receptor 2)
- CCR5 (C-C motif chemokine receptor 5)
- CD86 (CD86 molecule)
- CHIA (chitinase acidic)
- CMA1 (chymase 1)
- CST1 (cystatin SN)
- CYP2C19 (cytochrome P450 family 2 subfamily C member 19)
- EGR1 (early growth response 1)
- F2RL1 (F2R like trypsin receptor 1)
- FGA (fibrinogen alpha chain)
- GLCCI1 (glucocorticoid induced 1)
- GSTO1 (glutathione S-transferase omega 1)
- GSTP1 (glutathione S-transferase pi 1)
- HLA-DQB1 (major histocompatibility complex, class II, DQ beta 1)
- ICAM1 (intercellular adhesion molecule 1)
- IFNGR1 (interferon gamma receptor 1)
- IL1A (interleukin 1 alpha)
- IL1R1 (interleukin 1 receptor type 1)
- IL3 (interleukin 3)
- KDR (kinase insert domain receptor)
- MMP2 (matrix metallopeptidase 2)
- MMP9 (matrix metallopeptidase 9)
- NOS3 (nitric oxide synthase 3)
- NR3C1 (nuclear receptor subfamily 3 group C member 1)
- PPARG (peroxisome proliferator activated receptor gamma)
- PTGS1 (prostaglandin-endoperoxide synthase 1)
- TBXA2R (thromboxane A2 receptor)
- TLR3 (toll like receptor 3)
- TNC (tenascin C)
- TNS1 (tensin 1)
- VEGFA (vascular endothelial growth factor A)
